# alcoholic liver cirrhosis

Organism: Caenorhabditis elegans
Source: Alliance of Genome Resources disease annotations
Evidence codes: IEA electronic annotation

FIBROSIS of the hepatic parenchyma due to chronic excess ALCOHOL DRINKING.

Associated genes (53):
- cyp-34A10 (CYtochrome P450 family): implicated via orthology, IEA based on CYP2E1 (Hsa)
- cyp-33C4 (CYtochrome P450 family): implicated via orthology, IEA based on CYP2E1 (Hsa)
- cyp-34A7 (CYtochrome P450 family): implicated via orthology, IEA based on CYP2E1 (Hsa)
- cyp-35B1 (CYtochrome P450 family): implicated via orthology, IEA based on CYP2E1 (Hsa)
- mthf-1 (putative methylenetetrahydrofolate reductase (NADPH)): implicated via orthology, IEA based on MTHFR (Hsa)
- cyp-36A1 (putative cytochrome P450 CYP36A1): implicated via orthology, IEA based on CYP2E1 (Hsa)
- cyp-34A5 (CYtochrome P450 family): implicated via orthology, IEA based on CYP2E1 (Hsa)
- cyp-33C12 (CYtochrome P450 family): implicated via orthology, IEA based on CYP2E1 (Hsa)
- cyp-33A1 (CYtochrome P450 family): implicated via orthology, IEA based on CYP2E1 (Hsa)
- cyp-35A5 (CYtochrome P450 family): implicated via orthology, IEA based on CYP2E1 (Hsa)
- cyp-33C7 (CYtochrome P450 family): implicated via orthology, IEA based on CYP2E1 (Hsa)
- cyp-33C9 (CYtochrome P450 family): implicated via orthology, IEA based on CYP2E1 (Hsa)
- nhr-85 (Nuclear hormone receptor family member nhr-85): marker via orthology, IEA based on NR1D1 (Hsa)
- sex-1 (Steroid hormone receptor family member cnr14): marker via orthology, IEA based on NR1D1 (Hsa)
- cyp-34A6 (CYtochrome P450 family): implicated via orthology, IEA based on CYP2E1 (Hsa)
- cyp-23A1 (CYtochrome P450 family): implicated via orthology, IEA based on CYP2E1 (Hsa)
- cyp-33C6 (CYtochrome P450 family): implicated via orthology, IEA based on CYP2E1 (Hsa)
- cyp-35C1 (CYtochrome P450 family): implicated via orthology, IEA based on CYP2E1 (Hsa)
- nonu-1 (Smr domain-containing protein): marker via orthology, IEA based on CNP (Hsa)
- sod-3 (Superoxide dismutase): implicated via orthology, IEA based on SOD2 (Hsa)
- cyp-33C5 (CYtochrome P450 family): implicated via orthology, IEA based on CYP2E1 (Hsa)
- cyp-35B2 (CYtochrome P450 family): implicated via orthology, IEA based on CYP2E1 (Hsa)
- cyp-34A1 (CYtochrome P450 family): implicated via orthology, IEA based on CYP2E1 (Hsa)
- sod-2 (Superoxide dismutase): implicated via orthology, IEA based on SOD2 (Hsa)
- cyp-35A4 (CYtochrome P450 family): implicated via orthology, IEA based on CYP2E1 (Hsa)
- cyp-35B3 (CYtochrome P450 family): implicated via orthology, IEA based on CYP2E1 (Hsa)
- cyp-34A2 (CYtochrome P450 family): implicated via orthology, IEA based on CYP2E1 (Hsa)
- cyp-35A3 (CYtochrome P450 family): implicated via orthology, IEA based on CYP2E1 (Hsa)
- cyp-35A2 (CYtochrome P450 family): implicated via orthology, IEA based on CYP2E1 (Hsa)
- cyp-33D1 (CYtochrome P450 family): implicated via orthology, IEA based on CYP2E1 (Hsa)
- cyp-33C8 (CYtochrome P450 family): implicated via orthology, IEA based on CYP2E1 (Hsa)
- zmp-5 (Peptidase metallopeptidase domain-containing protein): marker via orthology, IEA based on Mmp13 (Rno)
- alh-2 (Aldehyde dehydrogenase domain-containing protein): implicated via orthology, IEA based on ALDH2 (Hsa)
- cyp-33C1 (CYtochrome P450 family): implicated via orthology, IEA based on CYP2E1 (Hsa)
- cyp-33E2 (CYtochrome P450 family): implicated via orthology, IEA based on CYP2E1 (Hsa)
- cyp-33E1 (CYtochrome P450 family): implicated via orthology, IEA based on CYP2E1 (Hsa)
- cyp-33C11 (CYtochrome P450 family): implicated via orthology, IEA based on CYP2E1 (Hsa)
- cyp-33D3 (CYtochrome P450 family): implicated via orthology, IEA based on CYP2E1 (Hsa)
- lgc-37 (Ligand-Gated ion Channel): implicated via orthology, IEA based on GABRG2 (Hsa)
- cyp-34A8 (CYtochrome P450 family): implicated via orthology, IEA based on CYP2E1 (Hsa)
- alh-1 (Aldehyde dehydrogenase domain-containing protein;aldehyde dehydrogenase (NAD(+))): implicated via orthology, IEA based on ALDH2 (Hsa)
- srp-8 (Serpin domain-containing protein): implicated via orthology, IEA based on SERPINE1 (Hsa)
- ddr-2 (Discoidin domain-containing receptor tyrosine kinase B): marker via orthology, IEA based on DDR1 (Hsa); IEA based on Ddr2 (Rno) | implicated via orthology, IEA based on Ddr2 (Rno)
- srp-2 (Serpin domain-containing protein): implicated via orthology, IEA based on SERPINE1 (Hsa)
- cyp-33C3 (CYtochrome P450 family): implicated via orthology, IEA based on CYP2E1 (Hsa)
- cyp-33C2 (CYtochrome P450 family): implicated via orthology, IEA based on CYP2E1 (Hsa)
- cyp-34A9 (CYtochrome P450 family): implicated via orthology, IEA based on CYP2E1 (Hsa)
- sma-2 (Dwarfin sma-2;MH2 domain-containing protein): marker via orthology, IEA based on Smad3 (Rno)
- cyp-33B1 (CYtochrome P450 family): implicated via orthology, IEA based on CYP2E1 (Hsa)
- cyp-35A1 (CYtochrome P450 family): implicated via orthology, IEA based on CYP2E1 (Hsa)
- dach-1 (CYtochrome P450 family): implicated via orthology, IEA based on CYP2E1 (Hsa)
- cyp-35D1 (putative cytochrome P450 cyp-35D1): implicated via orthology, IEA based on CYP2E1 (Hsa)
- zmp-6 (Peptidase metallopeptidase domain-containing protein): marker via orthology, IEA based on Mmp13 (Rno)

Identifier: DOID:14018
Synonyms: Alcoholic Cirrhosis; alcoholic cirrhosis of liver; alcoholic hepatic cirrhosis; Laennec's cirrhosis; Laennec's cirrhosis, alcoholic; portal cirrhosis
Parent terms: is a alcohol-associated liver disease; is a liver cirrhosis
